# response to fungus

Organism: Homo sapiens
Source: Gene Ontology annotations
Aspect: biological process
Evidence codes: IDA direct assay

Any process that results in a change in state or activity of a cell or an organism (in terms of movement, secretion, enzyme production, gene expression, etc.) as a result of a stimulus from a fungus.

Genes annotated directly (1):
- MYO1F (myosin IF): involved in, IDA PMID:34301894

Further genes annotated to more specific terms (55):
- ANG (angiogenin)
- APP (amyloid beta precursor protein)
- ARG1 (arginase 1)
- BCL10 (BCL10 immune signaling adaptor)
- BTK (Bruton tyrosine kinase)
- CALCA (calcitonin related polypeptide alpha)
- CAMP (cathelicidin antimicrobial peptide)
- CARD9 (caspase recruitment domain family member 9)
- CLEC4A (C-type lectin domain family 4 member A)
- CLEC4C (C-type lectin domain family 4 member C)
- CLEC4D (C-type lectin domain family 4 member D)
- CLEC4E (C-type lectin domain family 4 member E)
- CLEC6A (C-type lectin domain containing 6A)
- CLEC7A (C-type lectin domain containing 7A)
- CRK (CRK proto-oncogene, adaptor protein)
- CX3CR1 (C-X3-C motif chemokine receptor 1)
- DCD (dermcidin)
- DEFA4 (defensin alpha 4)
- DEFB106A (defensin beta 106A)
- DEFB114 (defensin beta 114)
- DEFB119 (defensin beta 119)
- DEFB136 (defensin beta 136)
- DEFB4A (defensin beta 4A)
- ELANE (elastase, neutrophil expressed)
- FAM3A (FAM3 metabolism regulating signaling molecule A)
- GAPDH (glyceraldehyde-3-phosphate dehydrogenase)
- GPR15LG (G protein-coupled receptor 15 ligand)
- HAMP (hepcidin antimicrobial peptide)
- HRG (histidine rich glycoprotein)
- HTN3 (histatin 3)
- IL17A (interleukin 17A)
- IL17RA (interleukin 17 receptor A)
- IL17RC (interleukin 17 receptor C)
- IL36RN (interleukin 36 receptor antagonist)
- JAGN1 (jagunal vesicle mediated transporter 1)
- LEAP2 (liver enriched antimicrobial peptide 2)
- LTF (lactotransferrin)
- MPO (myeloperoxidase)
- NLRP10 (NLR family pyrin domain containing 10)
- NPY (neuropeptide Y)
- PLCG2 (phospholipase C gamma 2)
- RARRES2 (retinoic acid receptor responder 2)
- RNASE7 (ribonuclease A family member 7)
- RNASE8 (ribonuclease A family member 8)
- S100A12 (S100 calcium binding protein A12)
- S100A8 (S100 calcium binding protein A8)
- S100A9 (S100 calcium binding protein A9)
- SCIMP (SLP adaptor and CSK interacting membrane protein)
- SYK (spleen associated tyrosine kinase)
- TAC1 (tachykinin precursor 1)
- TGFB1 (transforming growth factor beta 1)
- TLR4 (toll like receptor 4)
- TSLP (thymic stromal lymphopoietin)
- VIP (vasoactive intestinal peptide)
- ZBP1 (Z-DNA binding protein 1)

Identifier: GO:0009620
Synonyms: response to fungi
Parent terms: is a response to other organism
Child terms with annotated genes: response to yeast (11); response to molecule of fungal origin (4); detection of fungus (3); defense response to fungus (51)
